# ADP binding

Organism: Rattus norvegicus
Source: Gene Ontology annotations
Aspect: molecular function
Evidence codes: IBA biological aspect of ancestor; IDA direct assay; IEA electronic annotation; IMP mutant phenotype; ISO sequence orthology; ISS sequence or structural similarity

Binding to ADP, adenosine 5'-diphosphate.

Genes annotated directly (25):
- Nme1 (NME/NM23 nucleoside diphosphate kinase 1): enables, ISS; ISO
- Prkag1 (protein kinase AMP-activated non-catalytic subunit gamma 1): enables, IDA PMID:21399626
- Atp1a1 (ATPase Na+/K+ transporting subunit alpha 1): enables, IDA PMID:12730684
- Pgk2 (phosphoglycerate kinase 2): enables, IBA
- Cyb5r3 (cytochrome b5 reductase 3): enables, IDA PMID:14609324
- Myo9b (myosin IXb): enables, IDA PMID:16179355; IMP PMID:16179355; ISO
- P2ry1 (purinergic receptor P2Y1): enables, IDA PMID:15152027
- Tap2 (transporter 2, ATP binding cassette subfamily B member): enables, IDA PMID:15611256
- Nlrp3 (NLR family, pyrin domain containing 3): enables, ISS; ISO
- Myo7a (myosin VIIA): enables, IDA PMID:12466270
- Coq8a (coenzyme Q8A): enables, ISS; IEA; ISO
- Pkm (pyruvate kinase M1/2): enables, IDA PMID:7040662
- Prps2 (phosphoribosyl pyrophosphate synthetase 2): enables, IDA PMID:1651917; IDA PMID:9348095; IEA
- Gck (glucokinase): enables, IDA PMID:12513690
- Msh2 (mutS homolog 2): contributes to, ISO
- H1f4 (H1.4 linker histone, cluster member): enables, IDA PMID:9109385
- Mat1a (methionine adenosyltransferase 1A): enables, IDA PMID:12888348
- Prps1 (phosphoribosyl pyrophosphate synthetase 1): enables, IDA PMID:1651917; IDA PMID:9348095; IEA
- Atp5f1a (ATP synthase F1 subunit alpha): enables, IDA PMID:2137825; IBA
- Gclc (glutamate-cysteine ligase, catalytic subunit): enables, ISS; IEA; ISO
- Tap1 (transporter 1, ATP binding cassette subfamily B member): enables, IDA PMID:15611256; ISO
- Atp5f1b (ATP synthase F1 subunit beta): enables, IDA PMID:2902092
- Vcp (valosin-containing protein): enables, IMP PMID:18332143; IEA; ISO
- Pgk1 (phosphoglycerate kinase 1): enables, IDA PMID:6405813; IBA
- Msh6 (mutS homolog 6): contributes to, IEA; ISO

Genes annotated directly: enables, ISO (10):
- Abcd1 (ATP binding cassette subfamily D member 1)
- Abcg1 (ATP binding cassette subfamily G member 1)
- Chordc1 (cysteine and histidine rich domain containing 1)
- Glud1 (glutamate dehydrogenase 1)
- Mief1 (mitochondrial elongation factor 1)
- Myh10 (myosin heavy chain 10)
- Myh9 (myosin, heavy chain 9)
- Myo18a (myosin XVIIIa)
- Myo6 (myosin VI)
- Ruvbl1 (RuvB-like AAA ATPase 1)

Genes annotated directly: enables, IEA (4):
- Abcc8 (ATP binding cassette subfamily C member 8)
- Apaf1 (apoptotic peptidase activating factor 1)
- Prps1l1 (phosphoribosyl pyrophosphate synthetase 1-like 1)
- Prps1l3 (phosphoribosyl pyrophosphate synthetase 1-like 3)

Genes annotated directly: enables, IEA; ISO (7):
Ern1, Lonp1, Myo3a, Nme3, Ppp5c, Prkag2, Ruvbl2

Complexes and other annotated entities (2):
- Inward rectifying potassium channel complex, Kir6.2-SUR2A: enables, IDA PMID:25236767
- Inward rectifying potassium channel complex, Kir6.2-SUR2B: enables, IDA PMID:25236767

Identifier: GO:0043531
Synonyms: adenosine 5'-diphosphate binding; adenosine diphosphate binding
Parent terms: is a adenyl ribonucleotide binding; is a anion binding
